# Monocytic myeloid-derived suppressor cell, Blood

Organism: Homo sapiens
Source: CellMarker 2.0
Tissue: Blood
Condition: normal

Marker genes (3):
- CD14 (CD14 molecule): experiment (PMID 34488453)
- CD33 (CD33 molecule): experiment (PMID 34488453)
- ITGAM (integrin subunit alpha M): experiment (PMID 34488453)

Papers: Immunological Profiling of COVID-19 Patients with Pulmonary Sequelae. mBio 2021 (PMID 34488453)
